Organism: Homo sapiens
Source: miEAA, NPInter mature

microRNAs (6):
hsa-miR-146a-3p, hsa-miR-146b-3p, hsa-miR-217-5p, hsa-miR-505-3p, hsa-miR-6807-3p, hsa-miR-7153-5p

microRNA set: PTCD1
